# Holoprosencephaly 13, X-linked

Organism: Mus musculus
Source: Alliance of Genome Resources disease annotations
Evidence codes: IEA electronic annotation

A holoprosencephaly characterized by midline developmental defects that mainly affect the brain and craniofacial structure that has material basis in heterozygous mutation in the STAG2 gene on chromosome Xq25.

Associated genes (1):
- Stag2 (STAG2 cohesin complex component): implicated via orthology, IEA based on STAG2 (Hsa)

Identifier: DOID:0060954
Synonyms: Holoprosencephaly 13; HPE13
Parent terms: is a X-linked dominant disease; is a X-linked recessive disease; is a holoprosencephaly
